Chro (Chromator) (part 1 of 2)
Drosophila melanogaster, GTRD 18.06

Method: at least one ChIP-seq meta-cluster of the factor in the promoter, -1000 to +100 bp from the transcription start site

Bound genes (5386):
128up, 14-3-3epsilon, 14-3-3zeta, 4E-T, 5PtaseI, a10, a6, Aatf, Abca3, ABCB7, Abcd3, Abi, Abl, Abp1, abs, Acadvl, Acat2, Acbp1, ACC, Acf, achi, Ack, Ack-like, Acn, ACOX1,
Acox3, Acsl, Act42A, ACXD, Acyp2, Ada, Ada2b, Ada3, Adar, Adat1, Adck5, ADD1, Adf1, AdipoR, Adk2, Adsl, Adss, Aduk, Aef1, Afg3l2, Afti, ago, AGO1, AGO2, Agpat1,
Agpat2, Agpat3, Agpat4, Agps, agt, Ahcy, AhcyL1, AIF, AIMP1, AIMP2, Ak2, Ak6, Akap200, akirin, Akt, Aladin, AlaRS, alc, Aldh-III, Alg-2, Alg1, Alg11, Alg12, Alg13, Alg2,
Alg3, Alg9, Alh, alien, AlkB, Alp1, Alp12, alph, alpha-Cat, alpha-Catr, alpha-Man-Ia, alpha-Man-Ib, alpha-Man-IIa, alpha-Man-IIb, alpha-PheRS, alpha-Spec, alpha4GT1, alphaCOP, alphaSnap, alphaTub84B, alphaTub84D, Alr, Als2, alt, AMPdeam,
Amph, AMPKalpha, amrt, amx, ana1, ana2, ana3, Ance, anchor, Ankle2, Ankrd49, anne, Anp, Ant2, AnxB11, AnxB9, Aos1, AP-1-2beta, AP-1gamma, AP-1mu, AP-1sigma, AP-2alpha, Apc, aPKC, Apl,
apolpp, app, APP-BP1, Appl, Aps, apt, Apt1, Aptx, AQP, Arc42, Archease, Arf1, Arf4, Arf6, ArfGAP1, ArfGAP3, Arfip, Arfrp1, Arglu1, Argp, ArgRS-m, ari-1, ari-2, Arl1, Arl2,
Arl4, Arl5, Arl6IP1, Arl8, armi, Arms, Arp1, Arp10, Arp2, Arp3, Arp53D, Arp8, Arpc1, Arpc2, Arpc3B, Arpc4, arr, Ars2, Art1, Art3, Art4, Art7, Art8, Asap, Asciz,
asf1, ash1, ash2, Ask1, asl, AsnRS, asp, Asph, AspRS, AspRS-m, asrij, asRNA:CR42254, asRNA:CR42547, asRNA:CR42871, asRNA:CR43425, asRNA:CR43463, asRNA:CR43467, asRNA:CR43470, asRNA:CR43629, asRNA:CR43864, asRNA:CR43889, asRNA:CR43933, asRNA:CR44019, asRNA:CR44029, asRNA:CR44031,
asRNA:CR44053, asRNA:CR44107, asRNA:CR44169, asRNA:CR44291, asRNA:CR44367, asRNA:CR44368, asRNA:CR44381, asRNA:CR44653, asRNA:CR44690, asRNA:CR44866, asRNA:CR44960, asRNA:CR44962, asRNA:CR44982, asRNA:CR44989, asRNA:CR45008, asRNA:CR45009, asRNA:CR45126, asRNA:CR45481, asRNA:CR45612, asRNA:CR45714, asRNA:CR45806, asRNA:CR45874, asRNA:CR45891, asRNA:CR45895, asRNA:CR45912,
asRNA:CR45925, asRNA:CR46070, asRNA:CR46082, asRNA:CR46104, asRNA:CR46107, asRNA:CR46263, ast, AstA-R1, asun, Asx, Atac2, Atac3, Atat, ATbp, Ate1, Atf6, Atg1, Atg12, Atg13, Atg14, Atg16, Atg18a, Atg18b, Atg2, Atg3,
Atg5, Atg6, Atg7, Atg8a, Atg9, atl, atms, ATP6AP2, ATP7, ATP8A, Atpalpha, ATPCL, ATPsynB, ATPsynbeta, ATPsynC, ATPsynCF6, ATPsynD, ATPsyndelta, ATPsynE, ATPsynF, ATPsynG, ATPsyngamma, ATPsynO, Atu, Atx2,
Atxn7, aub, aurA, aurB, aus, aux, ave, Aven, awd, Axn, Axs, Axud1, az2, B4, B52, babo, baf, bai, Baldspot, ball, bam, Bap111, Bap170, Bap55, Bap60,
barc, barr, baz, bbc, BBIP1, BBS1, bbx, bc10, BCAS2, bchs, BckdhA, BckdhB, BCL7-like, bcn92, bdg, Bdp1, bdwf, BEAF-32, beag, beg, bel, Bem46, ben, Bet1, Bet3,
Bet5, beta'COP, beta-Man, beta-PheRS, beta-Spec, beta3GalTII, beta4GalNAcTA, beta4GalNAcTB, betaCOP, betaGlu, betaTub56D, Bgb, BHD, bic, BicD, Bicra, bif, bigmax, Bin1, bin3, bisc, Bka, Blm, Blos2, Blos4,
blp, blw, Bmcp, bmm, BNIP3, bocks, BOD1, Boh2, boi, bol, bon, bonsai, Boot, bora, BORCS5, BORCS6, BORCS7, borr, botv, BoYb, Br140, Brca2, Brd7-9, Brd8, Bre1,
Brf, brm, Brms1, brn, Bro, Brr2, Bruce, brun, brv3, BRWD3, bs, bsd, bsf, Bsg, bsk, BTBD9, BtbVII, BthD, btn, Btnd, Bub1, Bub3, BubR1, Buffy, bug,
Bug22, BuGZ, Bulli, bun, bur, bves, bwa, Bx, Bx42, bys, c(2)M, c(3)G, c11.1, c12.1, c12.2, C3G, ca, CaBP1, cact, cactin, Cad87A, Cadps, Caf1-105, Caf1-180, Caf1-55,
CAH3, cal1, CalpA, CalpB, Calr, Cals, caly, CaMKI, CaMKII, Camp, cana, CanB2, Cand1, Cap-D2, Cap-G, Cap-H2, Caper, Capr, capt, car, CASK, Cat, cav, caz, cbc,
Cbl, Cbp80, Ccdc114, CCDC53, Ccdc58, Ccdc85, CCHa1-R, Ccm3, CCT1, CCT2, CCT3, CCT4, CCT5, CCT6, CCT7, CCT8, Ccz1, CD98hc, CDase, Cdc14, Cdc16, Cdc27, Cdc2rk, Cdc37, Cdc42,
Cdc45, Cdc5, Cdc50, Cdc6, Cdc7, Cdep, CdGAPr, cdi, Cdk12, Cdk2, CDK2AP1, Cdk7, Cdk8, Cdk9, cdm, Cds, ced-6, Cen, CenB1A, CenG1A, Cenp-C, Cep164, Cep97, Cerk, cert,
cerv, Cf2, Cfp1, Cftr, cg, CG10011, CG10026, CG10038, CG10053, CG10055, CG10068, CG10077, CG10098, CG10137, CG10139, CG10147, CG10151, CG10165, CG10171, CG10214, CG10222, CG1024, CG10274, CG10286, CG10321,
CG10324, CG10333, CG10336, CG10338, CG10340, CG10343, CG10347, CG10353, CG10366, CG10375, CG10376, CG10383, CG10395, CG10405, CG10413, CG10417, CG10418, CG10431, CG10435, CG10444, CG10445, CG10462, CG10465, CG10466, CG10467,
CG10470, CG10492, CG10512, CG10516, CG10543, CG10555, CG10561, CG10565, CG10576, CG10581, CG10600, CG10602, CG10616, CG10628, CG10631, CG10638, CG10646, CG10674, CG10681, CG10731, CG10738, CG1074, CG10802, CG10803, CG10804,
CG10809, CG10853, CG10866, CG10874, CG10898, CG10903, CG10904, CG10907, CG10914, CG10931, CG10947, CG10949, CG10959, CG10973, CG10984, CG1103, CG11030, CG11035, CG1105, CG11050, CG11052, CG11076, CG11089, CG11095, CG11109,
CG11110, CG11122, CG11123, CG11125, CG11127, CG11141, CG1116, CG11168, CG11170, CG11178, CG11180, CG11200, CG11247, CG11248, CG11263, CG11267, CG11279, CG11307, CG11333, CG11334, CG11342, CG11357, CG11360, CG11362, CG11396,
CG11398, CG11403, CG11409, CG11414, CG1142, CG11436, CG11444, CG11454, CG11456, CG11523, CG11537, CG11563, CG11583, CG11586, CG11593, CG11596, CG11597, CG1161, CG11679, CG11699, CG1172, CG11756, CG11777, CG11779, CG11788,
CG11791, CG11807, CG11808, CG11811, CG11839, CG11857, CG11858, CG11882, CG11885, CG11920, CG11927, CG11964, CG11970, CG11975, CG11980, CG11983, CG11986, CG11999, CG12010, CG12016, CG12024, CG12025, CG12054, CG12065, CG12081,
CG12084, CG12091, CG12093, CG12096, CG12099, CG12104, CG12106, CG12107, CG12112, CG12118, CG12121, CG12123, CG12128, CG12129, CG12155, CG12159, CG12182, CG12194, CG12204, CG12213, CG12219, CG12236, CG12237, CG12253, CG12299,
CG12301, CG12316, CG12321, CG12325, CG1233, CG12341, CG12343, CG12375, CG12379, CG12384, CG12391, CG12541, CG12547, CG12567, CG12576, CG12608, CG1265, CG12659, CG12698, CG12702, CG1271, CG12713, CG12728, CG12746, CG1275,
CG12795, CG12818, CG12848, CG12849, CG12851, CG12863, CG12877, CG12895, CG12909, CG12920, CG12929, CG12935, CG12948, CG12974, CG12991, CG13001, CG13005, CG13014, CG13016, CG13018, CG13032, CG1307, CG13086, CG13088, CG1309,
CG13096, CG13097, CG13123, CG13148, CG13151, CG1316, CG1317, CG13177, CG13185, CG13192, CG13220, CG13295, CG13319, CG13326, CG13334, CG13339, CG13344, CG13364, CG13365, CG13373, CG13380, CG13384, CG13392, CG13398, CG13430,
CG1344, CG13484, CG13501, CG13531, CG1354, CG13551, CG13560, CG13585, CG13599, CG1360, CG13603, CG13605, CG13609, CG13623, CG13630, CG13667, CG13671, CG13689, CG13692, CG13698, CG13742, CG13751, CG13760, CG13766, CG13771,
CG13775, CG13784, CG13807, CG13850, CG13876, CG13893, CG13896, CG13917, CG13919, CG13926, CG13955, CG13970, CG13994, CG14005, CG14036, CG14043, CG1407, CG14074, CG14104, CG14130, CG14135, CG1416, CG14174, CG14194, CG14200,
CG14220, CG14223, CG14230, CG14232, CG14244, CG14252, CG14270, CG14285, CG14286, CG14292, CG14312, CG14314, CG14322, CG14339, CG1440, CG14408, CG14411, CG14414, CG14434, CG14435, CG14440, CG14441, CG14442, CG14464, CG14478,
CG14480, CG14543, CG14561, CG14610, CG14618, CG14621, CG14630, CG14641, CG14645, CG14646, CG14647, CG14650, CG14657, CG14667, CG14671, CG14683, CG14696, CG14710, CG14711, CG14712, CG14721, CG14722, CG14757, CG14764, CG14767,
CG14777, CG14795, CG14805, CG14817, CG14818, CG14829, CG1486, CG14860, CG14864, CG14879, CG14903, CG14907, CG1492, CG14965, CG14966, CG14968, CG14971, CG14985, CG14995, CG15011, CG15012, CG15014, CG15019, CG15027, CG15083,
CG15098, CG15099, CG15107, CG15111, CG15117, CG15118, CG15120, CG1513, CG15141, CG15160, CG15208, CG15213, CG1523, CG15237, CG1529, CG15308, CG15317, CG1532, CG15356, CG15362, CG15375, CG15390, CG1542, CG15432, CG15435,
CG15443, CG15445, CG15465, CG15514, CG15528, CG15533, CG15535, CG15536, CG15561, CG15601, CG15653, CG15701, CG15706, CG1571, CG15715, CG15717, CG15739, CG15743, CG15747, CG1575, CG15771, CG1578, CG15812, CG15814, CG1582,
CG15877, CG15891, CG15912, CG15914, CG15916, CG15922, CG15930, CG1620, CG1622, CG1628, CG1632, CG1636, CG1637, CG1640, CG1647, CG1662, CG1663, CG1671, CG16711, CG1677, CG16787, CG16790, CG16812, CG16863, CG16865,
CG16868, CG16888, CG16890, CG16896, CG16903, CG16935, CG16952, CG16953, CG16972, CG16974, CG16986, CG16989, CG17002, CG17019, CG1703, CG17059, CG17065, CG17068, CG17078, CG17127, CG17141, CG17162, CG17186, CG17202, CG17207,
CG17219, CG17224, CG17230, CG17233, CG17249, CG17264, CG17271, CG17292, CG17327, CG17328, CG17343, CG17364, CG1737, CG1738, CG17385, CG17486, CG17490, CG1750, CG17508, CG17528, CG17562, CG17574, CG17597, CG17625, CG17636,
CG1764, CG17660, CG17681, CG17683, CG17721, CG17734, CG17746, CG17754, CG17768, CG17776, CG17807, CG17816, CG17834, CG17841, CG1785, CG17883, CG1789, CG1792, CG17977, CG18004, CG18011, CG18048, CG18081, CG1812, CG18170,
CG18178, CG18213, CG1824, CG18259, CG18273, CG18278, CG18428, CG18476, CG18528, CG18549, CG18596, CG18659, CG18661, CG18731, CG18749, CG18809, CG1896, CG1902, CG1910, CG1927, CG1943, CG1951, CG1965, CG1998, CG2004,
CG2006, CG2017, CG2059, CG2076, CG2116, CG2129, CG2162, CG2182, CG2186, CG2200, CG2201, CG2202, CG2211, CG2217, CG2218, CG2224, CG2246, CG2247, CG2310, CG2321, CG2519, CG2540, CG2614, CG2617, CG2656,
CG2685, CG2691, CG2694, CG2698, CG2701, CG2712, CG2747, CG2765, CG2767, CG2790, CG2794, CG2811, CG2818, CG2852, CG2875, CG2887, CG2889, CG2906, CG2909, CG2921, CG2924, CG2931, CG2938, CG2972, CG2991,
CG2993, CG30001, CG30015, CG30016, CG30020, CG30059, CG3008, CG30091, CG30094, CG30096, CG30105, CG30108, CG30109, CG30120, CG30122, CG30156, CG30161, CG30291, CG3032, CG30338, CG30344, CG30349, CG30373, CG30379, CG3038,
CG30383, CG30389, CG30392, CG30394, CG3040, CG30414, CG30423, CG30427, CG3045, CG30467, CG30484, CG30496, CG3061, CG3065, CG3071, CG3085, CG31021, CG3104, CG31041, CG31064, CG3107, CG31100, CG31109, CG31122, CG31125,
CG31126, CG31141, CG31195, CG31211, CG31220, CG31223, CG31224, CG31229, CG31249, CG31251, CG31278, CG31342, CG31344, CG31360, CG31368, CG31381, CG31388, CG31441, CG31457, CG31460, CG31493, CG31495, CG31510, CG31516, CG31522,
CG31523, CG31550, CG3156, CG31626, CG3163, CG31635, CG31636, CG31637, CG31638, CG31643, CG3165, CG31650, CG31678, CG31688, CG31715, CG31717, CG31729, CG31743, CG31751, CG31759, CG31776, CG31789, CG31800, CG31855, CG31886,
CG31908, CG31917, CG31922, CG31955, CG31957, CG31974, CG3198, CG31998, CG32017, CG32022, CG32061, CG32066, CG32069, CG32075, CG32095, CG32100, CG32147, CG32163, CG32176, CG32202, CG32221, CG3223, CG3224, CG32243, CG3225,
CG3226, CG32262, CG32263, CG32264, CG32267, CG32276, CG32278, CG32280, CG32281, CG32313, CG32318, CG32344, CG32409, CG32425, CG32428, CG32436, CG32448, CG32452, CG32473, CG32485, CG32486, CG3253, CG32533, CG32536, CG32537,
CG32547, CG32554, CG32573, CG32576, CG32579, CG32590, CG32599, CG32625, CG32638, CG32679, CG32708, CG32756, CG32767, CG32772, CG32808, CG3281, CG32813, CG32832, CG32856, CG33017, CG33062, CG3308, CG3309, CG33095, CG33096,
CG33107, CG33111, CG33144, CG33155, CG33158, CG33169, CG33170, CG33203, CG33217, CG33228, CG33229, CG33230, CG33303, CG33331, CG33332, CG3335, CG3337, CG33493, CG33494, CG33523, CG3358, CG33635, CG33672, CG33679, CG3368,
CG33695, CG33722, CG33774, CG33791, CG33792, CG3386, CG33932, CG33941, CG33969, CG33981, CG33995, CG34001, CG34015, CG3402, CG3407, CG3408, CG34126, CG34132, CG34133, CG34150, CG34159, CG34164, CG34174, CG34183, CG34195,
CG34199, CG3420, CG34200, CG34203, CG34213, CG34228, CG34231, CG34242, CG34250, CG34288, CG34290, CG3430, CG34308, CG34310, CG34313, CG34315, CG34316, CG3434, CG34348, CG34355, CG3436, CG34376, CG34396, CG34408, CG3448,
CG3500, CG3505, CG3511, CG3520, CG3527, CG3529, CG3534, CG3548, CG3556, CG3558, CG3594, CG3609, CG3618, CG3625, CG3626, CG3632, CG3634, CG3638, CG3651, CG3652, CG3662, CG3698, CG3702, CG3704, CG3719,
CG3726, CG3732, CG3735, CG3740, CG3744, CG3760, CG3764, CG3776, CG3777, CG3793, CG3808, CG3815, CG3817, CG3847, CG3862, CG3894, CG3902, CG3909, CG3918, CG40045, CG40191, CG40228, CG4036, CG4041, CG4042,
CG4049, CG4069, CG4074, CG4080, CG4101, CG41099, CG41128, CG4119, CG41378, CG4174, CG4186, CG4210, CG42232, CG42238, CG42239, CG42245, CG42258, CG42260, CG42271, CG42306, CG42307, CG42324, CG42336, CG42340, CG42360,
CG42361, CG42365, CG42374, CG42375, CG42379, CG42380, CG42381, CG42382, CG4239, CG42391, CG42455, CG42488, CG42495, CG42496, CG42497, CG42512, CG42516, CG42518, CG42526, CG42535, CG42536, CG42542, CG42553, CG42564, CG42568,
CG42588, CG42613, CG42637, CG42671, CG42699, CG42724, CG42740, CG42748, CG42788, CG42806, CG4281, CG4282, CG42832, CG42837, CG4287, CG4293, CG4294, CG4297, CG43062, CG43102, CG4313, CG43155, CG43163, CG4318, CG43191,
CG43229, CG43295, CG4332, CG43342, CG43346, CG43367, CG4338, CG4360, CG4364, CG43736, CG43739, CG43867, CG4390, CG43954, CG44000, CG44001, CG44088, CG44194, CG4424, CG44242, CG44286, CG4440, CG4452, CG44532, CG4455,
CG44774, CG44838, CG4497, CG4502, CG45049, CG45069, CG45085, CG45086, CG45088, CG45089, CG45092, CG45099, CG45100, CG45101, CG4511, CG4537, CG4558, CG4572, CG4592, CG4593, CG4596, CG4598, CG4610, CG4611, CG4612,
CG4615, CG4619, CG4627, CG46280, CG46281, CG46303, CG46311, CG46312, CG4645, CG4646, CG4676, CG4678, CG4679, CG4686, CG4707, CG4743, CG4751, CG4768, CG4789, CG4806, CG4820, CG4853, CG4854, CG4882, CG4887,
CG4896, CG4911, CG4927, CG4942, CG4949, CG4951, CG4968, CG4970, CG4972, CG4975, CG4984, CG5003, CG5004, CG5013, CG5021, CG5033, CG5056, CG5068, CG5080, CG5087, CG5098, CG5104, CG5112, CG5114, CG5116,
CG5131, CG5149, CG5174, CG5180, CG5181, CG5191, CG5196, CG5199, CG5214, CG5235, CG5245, CG5250, CG5262, CG5273, CG5274, CG5276, CG5290, CG5292, CG5339, CG5355, CG5359, CG5390, CG5412, CG5439, CG5445,
CG5446, CG5447, CG5478, CG5498, CG5500, CG5504, CG5510, CG5515, CG5516, CG5521, CG5532, CG5543, CG5554, CG5555, CG5569, CG5592, CG5611, CG5641, CG5645, CG5653, CG5664, CG5674, CG5676, CG5708, CG5715,
CG5721, CG5726, CG5746, CG5757, CG5776, CG5793, CG5800, CG5805, CG5808, CG5815, CG5823, CG5850, CG5854, CG5877, CG5880, CG5885, CG5902, CG5913, CG5916, CG5934, CG5946, CG5961, CG5986, CG5989, CG6005,
CG6013, CG6015, CG6040, CG6051, CG6066, CG6073, CG6083, CG6094, CG6144, CG6153, CG6178, CG6179, CG6191, CG6195, CG6204, CG6236, CG6254, CG6276, CG6282, CG6294, CG6299, CG6310, CG6321, CG6324, CG6325,
CG6340, CG6409, CG6418, CG6420, CG6425, CG6428, CG6443, CG6454, CG6470, CG6479, CG6511, CG6550, CG6565, CG6567, CG6583, CG6607, CG6610, CG6621, CG6650, CG6654, CG6659, CG6664, CG6674, CG6678, CG6685,
CG6689, CG6693, CG6695, CG6700, CG6701, CG6707, CG6712, CG6724, CG6729, CG6761, CG6766, CG6769, CG6788, CG6791, CG6805, CG6833, CG6845, CG6878, CG6923, CG6928, CG6937, CG6961, CG6962, CG6966, CG6983,
CG6999, CG7006, CG7029, CG7044, CG7065, CG7101, CG7115, CG7130, CG7133, CG7137, CG7139, CG7148, CG7156, CG7166, CG7168, CG7182, CG7215, CG7220, CG7222, CG7227, CG7239, CG7246, CG7272, CG7275, CG7322,
CG7326, CG7332, CG7369, CG7379, CG7386, CG7394, CG7430, CG7453, CG7457, CG7483, CG7484, CG7506, CG7518, CG7523, CG7536, CG7544, CG7546, CG7556, CG7564, CG7565, CG7600, CG7611, CG7639, CG7646, CG7650,
CG7655, CG7656, CG7668, CG7692, CG7706, CG7728, CG7739, CG7741, CG7744, CG7745, CG7747, CG7755, CG7772, CG7785, CG7789, CG7791, CG7800, CG7806, CG7810, CG7824, CG7840, CG7849, CG7872, CG7878, CG7879,
CG7881, CG7889, CG7903, CG7914, CG7920, CG7943, CG7945, CG7950, CG7963, CG7966, CG7970, CG7974, CG7985, CG7987, CG7997, CG8003, CG8004, CG8010, CG8026, CG8031, CG8046, CG8060, CG8064, CG8079, CG8089,
CG8093, CG8097, CG8132, CG8135, CG8149, CG8152, CG8155, CG8159, CG8173, CG8176, CG8187, CG8188, CG8195, CG8202, CG8204, CG8206, CG8209, CG8230, CG8237, CG8243, CG8249, CG8272, CG8281, CG8289, CG8298,
CG8312, CG8319, CG8320, CG8321, CG8323, CG8326, CG8360, CG8372, CG8379, CG8388, CG8389, CG8399, CG8405, CG8414, CG8420, CG8441, CG8460, CG8461, CG8475, CG8478, CG8500, CG8516, CG8520, CG8526, CG8531,
CG8545, CG8569, CG8611, CG8613, CG8620, CG8635, CG8642, CG8668, CG8671, CG8675, CG8677, CG8679, CG8726, CG8728, CG8765, CG8768, CG8778, CG8788, CG8814, CG8818, CG8833, CG8834, CG8837, CG8839, CG8841,
CG8858, CG8860, CG8892, CG8908, CG8915, CG8924, CG8929, CG8939, CG8944, CG8950, CG8993, CG9003, CG9004, CG9008, CG9018, CG9030, CG9044, CG9062, CG9067, CG9068, CG9084, CG9107, CG9114, CG9117, CG9132,
CG9135, CG9150, CG9154, CG9166, CG9171, CG9175, CG9205, CG9213, CG9215, CG9240, CG9257, CG9281, CG9286, CG9288, CG9300, CG9302, CG9304, CG9344, CG9346, CG9356, CG9386, CG9393, CG9399, CG9406, CG9426,
CG9427, CG9467, CG9485, CG9515, CG9536, CG9577, CG9588, CG9609, CG9626, CG9630, CG9636, CG9641, CG9643, CG9662, CG9667, CG9674, CG9705, CG9706, CG9727, CG9752, CG9776, CG9784, CG9795, CG9799, CG9801,
CG9839, CG9849, CG9853, CG9855, CG9875, CG9890, CG9902, CG9915, CG9917, CG9921, CG9922, CG9933, CG9945, CG9948, CG9951, CG9953, CG9986, CG9992, Charon, chb, Chc, Chchd2, Chchd3, Chd1, Chd3,
CheA56a, CheB42c, Chi, chic, chico, chif, chk, ChLD3, chm, Chmp1, CHMP2B, CHOp24, Chpf, Chrac-14, Chrac-16, Chro, Cht11, Cht8, Ciao1, CIAPIN1, cib, cic, cid, cindr, Cip4,
Cirl, Cisd2, Ciz1, ck, Cka, CkIalpha, CkIIalpha, CkIIalpha-i1, CkIIbeta, ckn, Cks30A, Cks85A, Clamp, Claspin, Clbn, Clc, ClC-b, ClC-c, Clic, CLIP-190, Clp, ClpP, ClpX, clu, cm,
cmb, cmet, Cmtr1, cn, Cnb, CNBP, cnc, cni, cnn, cno, Cnot4, Cnx99A, Coa7, Coa8, Cog4, coil, cold, colt, Cont, conv, Coprox, Coq4, Coq7, Coq9, CoRest,
corn, coro, corolla, cort, Cortactin, cos, Cox10, Cox17, COX4, COX5A, COX5B, COX6B, COX7A, COX7AL2, COX7B, COX7C, COX8, Cp110, Cp190, cpa, cpb, Cpes, Cpr, Cpr60D, Cpsf100,
Cpsf160, Cpsf6, Cpsf73, CPT2, CR14117, CR15345, CR31032, CR33222, CR42875, CR43142, CR43158, CR43240, CR43361, CR43671, CR44383, CR45315, Crag, CRAT, crb, crc, CrebB, Creld, crim, Crk, crm,
crok, crol, CROT, crp, crq, Crtc, Cse1, Csk, Csl4, CSN1b, CSN3, CSN4, CSN5, CSN6, CSN7, CSN8, Csp, CstF50, CstF64, csw, cta, CtBP, CTCF, CtIP, Ctl2,
ctp, Ctr1A, Ctr9, ctrip, CtsB, CtsF, CtsK1, CtsL1, CtsL4, Ctu2, Cubn2, cue, cuff, Cul1, Cul2, Cul3, Cul4, Cul5, Cul6, cup, cv, cyc, CycA, CycB, CycB3,
CycC, CycD, CycE, CycG, CycH, CycT, CycY, Cyfip, Cyp1, cyp33, Cyp40, Cyp6a22, Cyp6u1, cype, Cypl, cyr, CysRS, cyst, Cyt-b5, Cyt-c-p, Cyt-c1, D1, D12, D19A, d4,
da, Daao1, Dab, Dad1, Dap160, Dark, Daxx, Dbct, dbe, dbo, Dbp21E2, Dbp45A, Dbp73D, Dbp80, Dci, dco, DCP1, DCP2, Dcps, Dcr-2, DCTN1-p150, DCTN2-p50, DCTN3-p24, DCTN4-p62, DCTN5-p25,
DCTN6-p27, Dd, Ddrgk1, Ddx1, Ddx56, Deaf1, Dek, deltaCOP, Den1, Der-1, Der-2, Desat1, Det, Df31, Dg, Dgkepsilon, dgo, Dgp-1, dgrn, dgt1, dgt2, dgt3, dgt5, dgt6, Dh44,
Dhc36C, Dhc64C, dhd, Dhdds, Dhod, Dhpr, Dhps, Dhx15, dia, Diap1, Diap2, Dic1, didum, Diedel, dikar, Dip-B, Dip-C, DIP2, Dis3, dj-1beta, Dlc90F, dlg1, Dlg5, Dlic, Dlip1,
dlp, dlt, dmpd, dmrt93B, dmt, Dmtn, DnaJ-1, DnaJ-60, DnaJ-H, DNAlig1, dnk, dnt, Doa, dob, dock, dod, Dok, Dolk, dom, dome, dop, dor, Dora, dos, Dp,
Dp1, dpa, Dpck, DPCoAC, Dph1, Dph2, Dph4, Dpit47, Dpm1, Dpm2, Dpm3, DppIII, dpr19, Dpy-30L1, Drak, Drat, dre4, Dredd, Dref, Drep2, Drice, drk, Droj2, Dronc, drongo,
drosha, Drp1, drpr, Drsl6, dsd, dsh, Dsor1, Dsp1, dtn, Duba, DUBAI, dup, Dus1, Dus3, dUTPase, dwg, dx, Dyb, Dyrk3, E(bx), E(Pc), e(r), E(var)3-9, e(y)2b, e(y)3,
E2f1, E2f2, ea, Eaf, Eaf6, eag, ear, eas, Eato, Eb1, ebi, ebo, Echs1, eco, Edc3, Edem1, Edem2, EDTP, eEF1alpha1, eEF1beta, eEF1delta, eEF1gamma, eEF2, eEF5, Efa6,
eff, Efr, egg, egh, egl, Egm, Ehbp1, eIF1, eIF1A, eIF2A, eIF2alpha, eIF2Bbeta, eIF2Bdelta, eIF2Bepsilon, eIF2beta, eIF3a, eIF3b, eIF3c, eIF3d1, eIF3e, eIF3f1, eIF3h, eIF3j, eIF3k, eIF3l,
eIF3m, eIF4A, eIF4E1, eIF4E6, eIF4EHP, eIF4G1, eIF4G2, eIF4H1, eIF5, eIF5B, eIF6, Eip63E, elg1, elm, EloA, EloB, EloC, Elp1, Elp2, Elp4, Elp5, Elp6, Elys, ema, emb,
EMC1, EMC10, EMC2A, EMC2B, EMC3, EMC4, EMC5, EMC6, EMC7, EMC8-9, ena, enc, EndoA, EndoB, EndoGI, endos, Eno, enok, Enoph, ens, Ent1, Ent2, Epg5, Eph, Ephrin,
Epp, epsilonCOP, Ercc1, eRF1, eRF3, ergic53, Ero1L, ERp44, ERp60, ERR, esc, Esyt2, Etfb, Etl1, Ets96B, Ets97D, Evi5, ewg, exd, Exo70, Exo84, exu, ey, fab1, Fadd,
Faf2, Fak, fal, FAM21, Fancd2, Fancm, fand, Fas1, Fatp1, fax, FBgn0001974, FBgn0010812, FBgn0014002, FBgn0015393, FBgn0021818, FBgn0022772, FBgn0026370, FBgn0028336, FBgn0028974, FBgn0029899, FBgn0030170, FBgn0030294, FBgn0031821, FBgn0031842, FBgn0032361,
FBgn0033356, FBgn0033465, FBgn0034496, FBgn0035707, FBgn0036660, FBgn0036998, FBgn0036999, FBgn0037010, FBgn0037636, FBgn0037744, FBgn0038421, FBgn0038639, FBgn0039450, FBgn0039959, FBgn0040237, FBgn0044510, FBgn0051713, FBgn0052226, FBgn0053199, FBgn0058178, FBgn0082953, FBgn0086047, FBgn0086082, FBgn0259234, FBgn0259700,
FBgn0259704, FBgn0259705, FBgn0259979, FBgn0260441, FBgn0261014, FBgn0262511, FBgn0263740, FBgn0263755, FBgn0264751, FBgn0264816, FBgn0265182, FBgn0265189, FBgn0265190, FBgn0265434, FBgn0266452, FBgn0267727, FBgn0267912, FBgn0285962, fbl, Fbl6, FBXO11, Fbxo42, Fcp1, Fdh, fdl,
Fdx1, Fdx2, FeCH, Fem-1, Fen1, feo, Fgop2, fh, Fhos, Fib, Fibp, Fign, Fim, Fis1, Fit1, Fit2, Fkbp12, Fkbp39, Fkbp59, fl(2)d, Flacc, Flad1, FLASH, flfl, fliI
